Organism: Homo sapiens
Source: Enrichr library Jensen TISSUES
Set type: genes or proteins expressed in a tissue or cell type
Resource: http://tissues.jensenlab.org/

Genes (13):
- DHX29 (DExH-box helicase 29)
- CECR2 (CECR2 histone acetyl-lysine reader)
- FGF3 (fibroblast growth factor 3)
- EYA1 (EYA transcriptional coactivator and phosphatase 1)
- SIX5 (SIX homeobox 5)
- PLCB4 (phospholipase C beta 4)
- NOTCH1 (notch receptor 1)
- CHD7 (chromodomain helicase DNA binding protein 7)
- TXNL4A (thioredoxin like 4A)
- EFTUD2 (elongation factor Tu GTP binding domain containing 2)
- HOXA2 (homeobox A2)
- A2ML1 (alpha-2-macroglobulin like 1)
- SF3B4 (splicing factor 3b subunit 4)

Gene set: Outer_ear
